Organism: Homo sapiens
Source: ChEA3 tissue library, innate immunity
Content: genes co-expressed with the factor in samples of this tissue

Co-expressed genes (300):
AK5 SLC9B2 CTSK HTRA3 RP11-57B24.1 CLIC6 NPY4R ITGB3 MYO1D MYH16 B3GNT3 PAGE2 HYAL1 REM1 SIGLEC15 AC018865.5 DPP4 THOP1 NPY4R2 ANGPTL6 KIAA0040 UOX JDP2 COX6B1P4 STEAP1
SYNGR4 RBAK-RBAKDN NFATC1 ESYT3 B4GALNT3 CDC50CP MYO1B STEAP3 SLC4A2 NDP CDC42EP5 RAB38 SCG5 EOGT AC145212.2 F5 MMP9 ITGA2 PKP1 SPP1 VWA1 MICOS10P3 TCIRG1 CKB AOX1
C1QTNF1 SLC45A2 UBE2D3P3 C1QL2 TIMM8AP1 EMILIN1 SPATS1 ITGAV TEKT4P2 IGLJCOR18 RPL36P19 SLC39A1 SCARF1 APOE MMP21 ERFE SH3PXD2B IFNA16 SLC39A8 SDC1 TSFM IFNA1 GLYATL1P4 LTBP2 MMP3
KIFC3 IFNL1 HSPB7 SPATA20P1 AC006987.6 ZSWIM4 LRRC38 IFNA13 IFNA21 PHETA1 PGBD4P5 UNC93B5 PLIN3 IFNB1 TPGS2 ENTREP2 IFNA5 PNKD CHST2 PRKCH MMP14 RPSAP3 ANPEP SLC39A13 TAFA4
CLCNKA MSC UBTD1 PMCH GPR68 C1orf122 IFNA14 IFNW1 CTAGE6 SLC39A7 EXT1 OR5A1 CD82 IFNE IFNA4 ADAMTS14 CBLB UNC93B2 SPNS2 DGKI ARHGEF16 SLC16A3 RP11-44N12.4 TMPRSS5 CLEC5A
S100A3 RP11-159J3.1 CACNA2D4 PDSS1 PGAM1 CANT1 NIBAN2 PPARD AC016717.1 PLP2 OR4D10 IFNA10 CYP27B1 MMP7 STRIP2 RAB13 NEXN PDPN KANK1 GBE1 CTD-2033D24.2 NR5A2 YRDC PACSIN3 HS3ST3B1
VPS37C CH17-478G19.2 AC018738.2 PXN MMP1 BMP1 MAPK13 IFNWP19 IFNA17 APOC1 LCN1 RP13-644M16.1 RCAN1 FOXA1 MT1G RP11-116B13.1 SURF4 IFNA7 SRC GNA15 TMEM214 MTCO2P2 TBC1D30 FN1 TNIP1
OR4D6 TLR2 DHX32 RP11-98L5.5 BCL2L2 RP11-169K16.8 SLC2A6 MVP F2 TPST1 PRELID1P1 RP11-345J13.1 NEU4 RP4-765C7.2 MSANTD3 MANEAL BAMBI ECSCR HMGN2P46 MT1F ABCC1 MBOAT7 KPNA7 IFNA6 RP11-428G5.1
RNF145 ZBTB17 ADGRE2 MTCO1P46 GYS1 RPL36AP15 RFX8 CMTM3 SEMA4B RP11-438P9.1 PZP2P KRT18P22 IFNWP15 HM13 GGTLC1 RGS10 COLEC10 SLC37A2 PITRM1 PHOX2A CH17-472G23.1 LAMB3 FBH1 RBM3 RAB34
NCR1 PITPNA ST3GAL1P1 PIP5K1B NPTN MT1H CXCL1 SLC52A2 XKRYP1 XKRYP2 NDST1 TNFRSF12A EIF5A RP11-47A17.2 EEF1AKMT3 HMGB1P17 MED25 PMM2 AC010677.5 HCK RNF144B MRPL17 FGB PLEK2 MT1M
ST3GAL4 COQ8A HOXC11 PID1 NUS1 MUCL1 PTPN1 IFNA2 C1orf21 CXCL5 GLYATL1B IFNA8 CD14 IL1R2 COQ9 MT1JP BAK1 CYB5R3 PLTP ENG MYO1C ATOSB SLC39A2 RPS12P21 METTL1
VIM2P SUSD6 ANKRD20A17P RP11-197O8.1 SMOX RP11-134F2.7 RPL9P2 TP53INP2 CLEC4E INO80B-WBP1 KRT8P47 MED28P4 SERPINI2 GPANK1 CEBPB MT2A FBXW5 BDH1 PPP1R18 RP11-360D2.1 OSCAR TMEM115 TRAJ4 COPG1 MTCO2P16

Transcription factor: SP6 (Sp6 transcription factor)
